SOS1 (Homo sapiens): relations recorded in MSigDB transcription factor motif sets

SOS1 has its expression controlled by FOXO4; HNF4A; IRF8; LEF1; REL; TFAP2A; TFAP2C.